Organism: Macaca mulatta
Source: Gene Ontology annotations
Aspect: cellular component
Evidence codes: IBA biological aspect of ancestor; IEA electronic annotation

Genes annotated directly (2):
- GEMIN7 (gem nuclear organelle associated protein 7): part of, IBA
- AMDHD1 (amidohydrolase domain containing 1): part of, IEA

Further genes annotated to more specific terms (90):
- PRPF3 (pre-mRNA processing factor 3)
- GEMIN5 (gem nuclear organelle associated protein 5)
- SNRPB2 (small nuclear ribonucleoprotein polypeptide B2)
- SNRNP27 (small nuclear ribonucleoprotein U4/U6.U5 subunit 27)
- GEMIN8 (gem nuclear organelle associated protein 8)
- PRPF40A (pre-mRNA processing factor 40 homolog A)
- EFTUD2 (elongation factor Tu GTP binding domain containing 2)
- SF3A3 (splicing factor 3a subunit 3)
- LSM7 (LSM7 homolog, U6 small nuclear RNA and mRNA degradation associated)
- SF3A2 (splicing factor 3a subunit 2)
- SNRNP70 (small nuclear ribonucleoprotein U1 subunit 70)
- PRPF40B (pre-mRNA processing factor 40 homolog B)
- SNU13 (small nuclear ribonucleoprotein 13)
- SNRPC (small nuclear ribonucleoprotein polypeptide C)
- SNRPE (small nuclear ribonucleoprotein polypeptide E)
- RBM42 (RNA binding motif protein 42)
- TXNL4B (thioredoxin like 4B)
- FMR1 (Fragile X messenger ribonucleoprotein 1)
- SF3B3 (splicing factor 3b subunit 3)
- SF3B5 (splicing factor 3b subunit 5)
- SNRPA1 (small nuclear ribonucleoprotein polypeptide A')
- SNRPB (small nuclear ribonucleoprotein polypeptides B and B1)
- MEPCE (methylphosphate capping enzyme)
- LUC7L2 (LUC7 like 2, pre-mRNA splicing factor)
- PRPF4 (pre-mRNA splicing tri-snRNP complex factor PRPF4)
- A0A5F7ZYR7
- SNRPD3 (small nuclear ribonucleoprotein D3 polypeptide)
- GEMIN6 (gem nuclear organelle associated protein 6)
- LSM8 (LSM8 homolog, U6 small nuclear RNA associated)
- DDX39B (DExD-box helicase 39B)
- PRPF39 (pre-mRNA processing factor 39)
- F7HQG4
- CD2BP2 (CD2 cytoplasmic tail binding protein 2)
- ARFGEF1 (ADP ribosylation factor guanine nucleotide exchange factor 1)
- GEMIN4 (gem nuclear organelle associated protein 4)
- SNRPD2 (small nuclear ribonucleoprotein D2 polypeptide)
- CLNS1A (chloride nucleotide-sensitive channel 1A)
- SNRNP48 (small nuclear ribonucleoprotein U11/U12 subunit 48)
- SF3B6 (splicing factor 3b subunit 6)
- RBMX2 (RNA binding motif protein X-linked 2)
- ZMAT2 (zinc finger matrin-type 2)
- LSM6 (LSM6 homolog, U6 small nuclear RNA and mRNA degradation associated)
- RNPC3 (RNA binding region (RNP1, RRM) containing 3)
- HEXIM1 (HEXIM P-TEFb complex subunit 1)
- LARP7 (La ribonucleoprotein 7, transcriptional regulator)
- SF3B1 (splicing factor 3b subunit 1)
- PHF5A (PHD finger protein 5A)
- USP39 (ubiquitin specific peptidase 39)
- LSM10 (LSM10, U7 small nuclear RNA associated)
- U2SURP (U2 snRNP associated SURP domain containing)
- SLU7 (SLU7 homolog, splicing factor)
- SMN1 (survival of motor neuron 1, telomeric)
- TSSC4 (tumor suppressing subtransferable candidate 4)
- SNRNP200 (small nuclear ribonucleoprotein U5 subunit 200)
- AAR2 (AAR2 splicing factor)
- DDX20 (DEAD-box helicase 20)
- PRPF31 (pre-mRNA processing factor 31)
- SNRPN (small nuclear ribonucleoprotein polypeptide N)
- DDX23 (DEAD-box helicase 23)
- SF3A1 (splicing factor 3a subunit 1)
- SART3 (spliceosome associated factor 3, U4/U6 recycling protein)
- LOC708538 (survival motor neuron protein pseudogene)
- TXNL4A (thioredoxin like 4A)
- STRAP (serine/threonine kinase receptor associated protein)
- PRPF8 (pre-mRNA processing factor 8)
- GEMIN2 (gem nuclear organelle associated protein 2)
- SNRPA (small nuclear ribonucleoprotein polypeptide A)
- SART1 (spliceosome associated factor 1, recruiter of U4/U6.U5 tri-snRNP)
- LUC7L (LUC7 like)
- LOC719351
- LOC711104
- LUC7L3 (LUC7 like 3 pre-mRNA splicing factor)
- SNRPG (small nuclear ribonucleoprotein polypeptide G)
- ZCRB1 (zinc finger CCHC-type and RNA binding motif containing 1)
- SNRPD1 (small nuclear ribonucleoprotein D1 polypeptide)
- SF3B2 (splicing factor 3b subunit 2)
- ZRSR2 (zinc finger CCCH-type, RNA binding motif and serine/arginine rich 2)
- PPIH (peptidylprolyl isomerase H)
- A0A5F8ABQ2
- SNRNP40 (small nuclear ribonucleoprotein U5 subunit 40)
- LSM5 (LSM5 homolog, U6 small nuclear RNA and mRNA degradation associated)
- LSM2 (LSM2 homolog, U6 small nuclear RNA and mRNA degradation associated)
- HTATSF1 (HIV-1 Tat specific factor 1)
- SNRNP35 (small nuclear ribonucleoprotein U11/U12 subunit 35)
- SF3B4 (splicing factor 3b subunit 4)
- LSM3 (LSM3 homolog, U6 small nuclear RNA and mRNA degradation associated)
- LSM4 (LSM4 homolog, U6 small nuclear RNA and mRNA degradation associated)
- LSM11 (LSM11, U7 small nuclear RNA associated)
- A0A1D5R225
- SNRPF (small nuclear ribonucleoprotein polypeptide F)

GO term: Sm-like protein family complex
A protein complex containing members of the Like-Sm family of proteins, which includes both the Sm proteins and the Lsm proteins, and which generally form hexameric or heptameric ring structures which bind to RNA. While some of these ring complexes may form independently of RNA, many only form in association with their target RNA. In addition to Lsm-family proteins, many of these complexes contain additional protein members. Members of this family of complexes include the snRNPs which comprise the majority of the spliceosome. Others are involved in the 5' to 3' degradation pathways of mRNAs in the cytoplasm and of unspliced transcripts in the nucleus, as well as other diverse roles.
Identifier: GO:0120114
Parent terms: is a protein-containing complex
Child terms with annotated genes: small nuclear ribonucleoprotein complex (80); SMN complex (10); pICln-Sm protein complex (4); SMN-Gemin2 complex (1); SMN-Sm protein complex (16); Lsm2-8 complex (6); Lsm1-7-Pat1 complex (4)
